Organism: Macaca mulatta
Source: Gene Ontology annotations
Aspect: biological process
Evidence codes: IBA biological aspect of ancestor; IEA electronic annotation

Genes annotated directly (1):
- STAP1 (signal transducing adaptor family member 1): involved in, IEA; IBA

Genes annotated directly: involved in, IEA (4):
- CD81 (CD81 molecule)
- FOXP1 (forkhead box P1)
- NFAM1 (NFAT activating protein with ITAM motif 1)
- PRKCH (protein kinase C eta)

GO term: positive regulation of B cell receptor signaling pathway
Any process that activates or increases the frequency, rate or extent of signaling pathways initiated by the cross-linking of an antigen receptor on a B cell.
Identifier: GO:0050861
Synonyms: positive regulation of B cell receptor signalling pathway; positive regulation of B lymphocyte receptor signaling pathway; positive regulation of B lymphocyte receptor signalling pathway; positive regulation of B-cell receptor signaling pathway; positive regulation of B-cell receptor signalling pathway; positive regulation of B-lymphocyte receptor signaling pathway
Parent terms: is a regulation of B cell receptor signaling pathway; is a positive regulation of antigen receptor-mediated signaling pathway
Regulates: positively regulates B cell receptor signaling pathway
